Organism: Rattus norvegicus
Source: Gene Ontology annotations
Aspect: biological process
Evidence codes: IMP mutant phenotype; ISO sequence orthology; ISS sequence or structural similarity

Genes annotated directly (4):
- Bcl2 (BCL2, apoptosis regulator): involved in, ISO
- Ddx5 (DEAD-box helicase 5): involved in, IMP PMID:19224332
- Ppia (peptidylprolyl isomerase A): involved in, ISS; ISO
- Ppial4d (peptidylprolyl isomerase A (cyclophilin A)-like 4D): involved in, ISS; ISO

Genes annotated directly: acts upstream of or within, ISO (4):
- Mir93 (microRNA 93)
- Dicer1 (dicer 1 ribonuclease III)
- Mir24-1 (microRNA 24-1)
- Mir24-2 (microRNA 24-2)

Further genes annotated to more specific terms (68):
Inpp5k Oas1i Mavs Apobec3 Oas1d Tmem39a Oasl2 Trim28 Vapb Adarb1 Plscr1 Banf1 Oas1h Zc3hav1 Tnf Znfx1 Hacd3 Cnot7 Hmga2 Rad23a Oas1a Shfl Slpi Stau1 N4bp1
Setdb1 Tarbp2 Ppie Top2a Ppih Bst2 Isg15 Mx1 Rsad2 Ccl5 Srpk1 Oasl Ifitm2 Rnasel Oas1b Ifitm3 Larp1 Pde12 Ifih1 Top2b Trim6 Nr5a2 Mx2 Fkbp6 Gbp7
Isg20 Fam111a Aicda Ifitm1 Ddb1 Ppid Adar Prox1 Eif2ak2 Pabpc1 Ifnb1 Oas3 Ilf3 Oas2 Ddx3x Srpk2 Notch1 Pkn2

GO term: regulation of viral genome replication
Any process that modulates the frequency, rate or extent of viral genome replication.
Identifier: GO:0045069
Parent terms: is a regulation of viral life cycle
Regulates: regulates viral genome replication
Child terms with annotated genes: positive regulation of viral genome replication (28); negative regulation of viral genome replication (45); regulation of single stranded viral RNA replication via double stranded DNA intermediate (8)
